Regulation of Cell Activation (GO:0050865)
Homo sapiens, Enrichr library GO Biological Process 2026

Set type: genes annotated to a Gene Ontology biological process
Resource: http://www.geneontology.org/

Genes (11):
- TEC (tec protein tyrosine kinase)
- FUNDC2 (FUN14 domain containing 2)
- IL6 (interleukin 6)
- APP (amyloid beta precursor protein)
- TREM2 (triggering receptor expressed on myeloid cells 2)
- LILRA2 (leukocyte immunoglobulin like receptor A2)
- SYK (spleen associated tyrosine kinase)
- HRG (histidine rich glycoprotein)
- EMILIN1 (elastin microfibril interfacer 1)
- GNAQ (G protein subunit alpha q)
- LILRA5 (leukocyte immunoglobulin like receptor A5)
